# RFK

Organism: Homo sapiens
Source: miEAA, NPInter mature

microRNAs (92):
- hsa-miR-1224-3p
- hsa-miR-1228-3p
- hsa-miR-1233-3p
- hsa-miR-1297
- hsa-miR-1305
- hsa-miR-130a-3p
- hsa-miR-142-3p
- hsa-miR-155-3p
- hsa-miR-15a-3p
- hsa-miR-15b-3p
- hsa-miR-16-1-3p
- hsa-miR-181a-2-3p
- hsa-miR-186-3p
- hsa-miR-187-3p
- hsa-miR-195-3p
- hsa-miR-200b-5p
- hsa-miR-200c-3p
- hsa-miR-202-3p
- hsa-miR-204-3p
- hsa-miR-211-3p
- hsa-miR-2114-3p
- hsa-miR-22-3p
- hsa-miR-224-3p
- hsa-miR-23a-3p
- hsa-miR-23b-3p
- hsa-miR-26a-2-3p
- hsa-miR-26b-3p
- hsa-miR-28-3p
- hsa-miR-3119
- hsa-miR-3133
- hsa-miR-3139
- hsa-miR-3163
- hsa-miR-3198
- hsa-miR-329-3p
- hsa-miR-337-3p
- hsa-miR-340-3p
- hsa-miR-346
- hsa-miR-34c-5p
- hsa-miR-362-3p
- hsa-miR-369-3p
- hsa-miR-373-3p
- hsa-miR-374a-3p
- hsa-miR-374b-3p
- hsa-miR-377-3p
- hsa-miR-410-3p
- hsa-miR-423-5p
- hsa-miR-424-3p
- hsa-miR-425-3p
- hsa-miR-4252
- hsa-miR-4263
- hsa-miR-4282
- hsa-miR-4294
- hsa-miR-4307
- hsa-miR-4309
- hsa-miR-431-5p
- hsa-miR-4465
- hsa-miR-448
- hsa-miR-452-3p
- hsa-miR-466
- hsa-miR-488-3p
- hsa-miR-489-3p
- hsa-miR-495-3p
- hsa-miR-497-3p
- hsa-miR-503-3p
- hsa-miR-514a-3p
- hsa-miR-514b-3p
- hsa-miR-515-3p
- hsa-miR-517-5p
- hsa-miR-517b-3p
- hsa-miR-517c-3p
- hsa-miR-519e-3p
- hsa-miR-522-3p
- hsa-miR-548a-3p
- hsa-miR-548e-3p
- hsa-miR-548f-3p
- hsa-miR-548g-3p
- hsa-miR-548n
- hsa-miR-548p
- hsa-miR-548t-5p
- hsa-miR-548x-3p
- hsa-miR-561-3p
- hsa-miR-576-3p
- hsa-miR-586
- hsa-miR-603
- hsa-miR-616-3p
- hsa-miR-642a-5p
- hsa-miR-655-3p
- hsa-miR-660-5p
- hsa-miR-670-5p
- hsa-miR-708-3p
- hsa-miR-744-3p
- hsa-miR-877-3p
